# Marshall syndrome

Organism: Homo sapiens
Source: Alliance of Genome Resources disease annotations
Evidence codes: IAGP association of genotype and phenotype

An ectodermal dysplasia characterized by hypoplasia of the maxilla, nasal bones, and frontal sinuses, as well as calvarial thickening, myopia, early-onset cataracts, and sensorineural hearing loss that has material basis in heterozygous or homozygous mutation (most frequently affecting splice sites) in the COL11A1 gene on chromosome 1p21.1. Mutations, typically null, in the COL11A1 gene may also cause Stickler syndrome.

Associated genes (1):
- COL11A1 (collagen type XI alpha 1 chain): implicated, IAGP PMID:9529347; IAGP

Identifier: DOID:0111510
Synonyms: deafness, myopia, cataract, saddle nose-Marshall type; MRSHS
Parent terms: is a sensorineural hearing loss; is a ectodermal dysplasia; is a osteochondrodysplasia; is a cataract; is a Craniofacial Abnormalities
